microRNA set: GO0015867 atp transport
Species: Homo sapiens
Database: miEAA, miRWalk GO mature

microRNAs (9):
- hsa-let-7b-5p
- hsa-miR-1-3p
- hsa-miR-196a-5p
- hsa-miR-206
- hsa-miR-23b-3p
- hsa-miR-331-3p
- hsa-miR-342-3p
- hsa-miR-375-3p
- hsa-miR-92b-3p
